Organism: Homo sapiens
Source: GenCC gene-disease validity submissions

Genes (2):
- IDH2 (isocitrate dehydrogenase (NADP(+)) 2): supportive (autosomal dominant, Orphanet) PMID:20847235
- D2HGDH (D-2-hydroxyglutarate dehydrogenase): supportive (autosomal dominant, Orphanet) PMID:20020533

Disease: D-2-hydroxyglutaric aciduria
Identifier: MONDO:0010924
